U2-type post-mRNA release spliceosomal complex
Candida albicans SC5314, Gene Ontology annotations

A spliceosomal complex that is formed following the release of the spliced product from the post-spliceosomal complex and contains the excised intron and the U2, U5 and U6 snRNPs.

Identifier: GO:0071008
Synonyms: major post-mRNA release spliceosomal complex; U2/U5/U6 snRNP complex; U2/U5/U6 tri-snRNP complex
Parent terms: is a U2-type spliceosomal complex; is a post-mRNA release spliceosomal complex
Aspect: cellular component
Evidence codes: IBA biological aspect of ancestor; IEA electronic annotation

Genes annotated directly (2):
- CAALFM_C102900CA (mRNA splicing protein): part of, IBA
- ISY1 (Isy1p): part of, IEA
